Gene list: Cardiovascular System Phenotype MP:0005385
Species: Mus musculus
Database: Enrichr library MGI Mammalian Phenotype Level 4 2024
Set type: genes associated with a phenotype
Resource: http://www.informatics.jax.org/

Genes (27):
- Hdac1 (histone deacetylase 1)
- Crebbp (CREB binding protein)
- Pla2g5 (phospholipase A2, group V)
- Drc7 (dynein regulatory complex subunit 7)
- Scarb1 (scavenger receptor class B, member 1)
- Pigo (phosphatidylinositol glycan anchor biosynthesis, class O)
- Psph (phosphoserine phosphatase)
- Npl (N-acetylneuraminate pyruvate lyase)
- Atn1 (atrophin 1)
- Ap4e1 (adaptor-related protein complex AP-4, epsilon 1)
- Kctd15 (potassium channel tetramerisation domain containing 15)
- Srsf11 (serine and arginine-rich splicing factor 11)
- Gatm (glycine amidinotransferase (L-arginine:glycine amidinotransferase))
- Elmod1 (ELMO/CED-12 domain containing 1)
- Klk10 (kallikrein related-peptidase 10)
- Scarb2 (scavenger receptor class B, member 2)
- Chst5 (carbohydrate sulfotransferase 5)
- Sufu (SUFU negative regulator of hedgehog signaling)
- Atp6v1d (ATPase, H+ transporting, lysosomal V1 subunit D)
- Casq2 (calsequestrin 2)
- Impact (impact, RWD domain protein)
- Bach1 (BTB and CNC homology 1, basic leucine zipper transcription factor 1)
- Galk2 (galactokinase 2)
- Enpp1 (ectonucleotide pyrophosphatase/phosphodiesterase 1)
- Bicdl1 (BICD family like cargo adaptor 1)
- Pla2g10 (phospholipase A2, group X)
- Ntm (neurotrimin)
